Disease: Secondary malignant neoplasm of ovary
Species: Homo sapiens
Database: DisGeNET, all sources
UMLS: C3647143
Class: Neoplastic Process

Score below 0.1, mostly text-mined (17):
BRAF, TP53, ALK, BRCA1, CEACAM5, CEACAM3, CEACAM7, ATN1, ERBB2, KRAS, PIK3CA, PSG2, CXCL12, CXCR4, SPINT2, PELP1, PGP
